Set: GOBP_MEIOTIC_CELL_CYCLE_PHASE_TRANSITION
Species: Homo sapiens
Database: MSigDB 2026.2.Hs, GO biological process
Description: meiotic cell cycle phase transition
Exact source: GO:0044771

Members (14):
CDC20, CDC25A, CDC25B, CDC25C, CHFR, MAPK15, MOS, NDC80, PDIK1L, PKMYT1, STK35, TTK, USP17L2, ZWINT
